Organism: Mus musculus
Source: MSigDB 2026.2.Mm, GO biological process

Members (10):
- Arid4a (AT-rich interaction domain 4A)
- Cftr (CF transmembrane conductance regulator)
- Arid4b (AT-rich interaction domain 4B)
- Gja1 (gap junction protein, alpha 1)
- Flna (filamin, alpha)
- Icam1 (intercellular adhesion molecule 1)
- Il1a (interleukin 1 alpha)
- Sgms1 (sphingomyelin synthase 1)
- Rab13 (RAB13, member RAS oncogene family)
- Axdnd1 (axonemal dynein light chain domain containing 1)

Gene list: GOBP_ESTABLISHMENT_OF_SERTOLI_CELL_BARRIER
establishment of Sertoli cell barrier
Exact source: GO:0097368
